Set: PMC7426400-Data Sheet 1.docx-13-ATF1 ATF1
Species: Homo sapiens
Database: Enrichr library Rummagene transcription factors
Study: PMC7426400
Set type: gene sets mined from supplementary tables of open-access papers
Resource: https://rummagene.com/

Genes (11):
CHD4, EGR1, FOS, GATA3, JUND, NCOR1, PAX5, SMARCA4, SRF, TBP, ZBTB7A
